GO term: N-acylsphingosine amidohydrolase activity
Species: Rattus norvegicus
Database: Gene Ontology annotations
Description: Catalysis of the reaction: an N-acylsphing-4-enine + H2O = a fatty acid + sphing-4-enine.
Identifier: GO:0017040
Parent terms: is a hydrolase activity, acting on carbon-nitrogen (but not peptide) bonds, in linear amides
Aspect: molecular function
Evidence codes: IBA biological aspect of ancestor; IDA direct assay; IEA electronic annotation; ISO sequence orthology; ISS sequence or structural similarity

Genes annotated directly (6):
- Acer1 (alkaline ceramidase 1): enables, IEA; IBA; ISO
- Acer2 (alkaline ceramidase 2): enables, IEA; IBA; ISO
- Acer3 (alkaline ceramidase 3): enables, IEA; IBA; ISO
- Naaa (N-acylethanolamine acid amidase): enables, IEA; ISS; ISO
- Asah1 (N-acylsphingosine amidohydrolase 1): enables, IEA; ISS; IBA; ISO
- Asah2 (N-acylsphingosine amidohydrolase 2): enables, IDA PMID:10488143; IDA PMID:11278489; IDA PMID:11328816; IDA PMID:15123644; 5 more
